Organism: Homo sapiens
Source: ChEA3 tissue library, retina
Content: genes co-expressed with the factor in samples of this tissue

Co-expressed genes (300):
PRR14, CORO2B, SMG7, PTMS, ATN1, RPRD2, KDM6B, SP2, ATP1B2, GPATCH8, ZNF384, ARID1A, CABLES2, SSBP3, RP11-2C24.9, POM121, NOL4L, SOX12, CLIP3, SF1, POM121C, GSK3A, BCL9, RTL8A, AP000347.4,
SRCAP, SDR39U1, MINK1, VAMP2, R3HDM2, NXF1, KCTD13, NCOA6, EIF4E2, SCRT2, NLGN2, PHF12, LPCAT4, NUP214, LRRC46, MLLT6, MDC1, RNF44, PEA15, MT-ND1, MAPRE3, MAMLD1, LDOC1, MT-ATP6, SRRM2,
ATP5PF, HNRNPUL1, SMARCC2, WASH3P, NLGN3, SPPL3, PPP3CB, USP21, GPS2, PRR36, DENND4B, DLGAP4, CACNG7, IFT27, RIPOR1, KCNAB3, SYVN1, DUSP8, EDC3, MT-CYB, TRIP4, CACNG3, PCBP2, MAP1LC3B, CDK5R2,
CRTC2, LIN37, CTDNEP1, PCIF1, CHTOP, SAP130, FBRS, NCOA5, ZNF385A, FAM193A, YLPM1, PRCC, ACKR1, ABTB1, CAMK2N1, LINGO1, PHF1, RAB5B, POLR2A, GDI1, PHC1, GNG13, ZSWIM4, SALL2, GGA3,
IGLON5, TBKBP1, BRPF3, ZNF592, CALM3, SLC17A7, UBQLN2, RERE, GNAS, BCOR, TBC1D17, APBB3, KMT2B, LGALS9DP, TTC9B, MT-CO2, STXBP1, CPSF7, MNT, SMARCB1, KIF3C, ATXN2L, TRAPPC1, LENG8, GORASP2,
GABBR2, FIZ1, JPH4, TTC31, C6orf136, MSI1, NNAT, MARF1, DYNLRB1, TLE3, PLAGL2, TESK1, GGT7, NPRL2, AUTS2, SLC25A14, PRRT1, SYNGAP1, TFAP2A, SCAF4, NACAD, UBQLN4, EP300, FAM131C, CSNK2B,
VPS52, SEPTIN6, CIZ1, DEDD, RTN3, RAB15, SIK3, DCTN2, IQCN, YPEL3, MT-ATP8, CUX1, ANKRD13B, SMDT1, DMAP1, PIP4K2B, OCIAD2, CSRNP2, TLCD3B, GNB3, SIX3, DTX3, EPB41L1, ANKRD53, SRRM3,
WASH6P, UBE2B, ARHGAP33, CLCN6, MATCAP1, WASH2P, PDE4A, GNAO1, CADM3, ZNF362, ZCCHC14, FOXJ2, RBM22, POLDIP3, PTPN18, KIF5A, ELAVL1, SV2A, SF3A1, MTATP6P1, TOX3, SRRM1, NDST2, GPR153, RAB7A,
RAB3A, MT-ND2, PRDM4, MAST2, DCAF8, DCTN1, KIAA1191, GNG3, AKIRIN2, CDC16, HID1, FAM120B, RTP5, MAST1, ZNF444, TFAP2B, SMAP2, BRD3, QDPR, KIZ, RAP1GAP, HNRNPUL2, SHISA7, IQSEC1, SLITRK2,
ABCG4, CACNB1, FBXL16, TFCP2, ZMYM3, L1CAM, NECTIN1, TAF15, AC000041.10, VPS26B, GABBR1, CRAMP1, F8A1, BMERB1, GDPD2, EPS15L1, ADGRL1, CCDC136, RNF10, INAFM1, RCVRN, BCRP3, RGL2, ARRB2, CREBBP,
ANKRD34A, PIANP, RABL2A, COX10, NDUFS2, RP11-206L10.2, ELMO2, TP53INP2, KCNK4, KCNC3, BCS1L, RABL2B, SLC6A17, BICRAL, MLF2, MIDN, LSM12, WBP11, ASIC3, PSMC5, ZNF580, SHTN1, HMGN2P6, SCG3, ATP6V0A1,
UNC13A, CHERP, CELF6, SAP25, TEX14BP, CBFA2T3, GABARAPL2, ARL2BP, ZDHHC8BP, GATAD2B, SLC26A10P, POGZ, MECP2, CAMK2N2, TMEM265, CELF3, GRIPAP1, FAM219A, LGI4, FAM193B, CHKB, RTF1, SLC8A2, NEFM, LAG3

Transcription factor: MBD6 (methyl-CpG binding domain protein 6)
